Organism: Schizosaccharomyces pombe
Source: PomBase single-locus phenotype annotations

Genes whose perturbation gives this phenotype (2):
- igo1 (serine/threonine protein phosphatase inhibitor Igo1): igo1delta (deletion, Flow cytometry data) PMID:26776736; igo1-S64A (amino_acid_mutation, Not assayed or wild type, Flow cytometry data) PMID:26776736
- rhb1 (Rheb GTPase Rhb1): rhb1-D122A (amino_acid_mutation, Knockdown, Flow cytometry data) PMID:10835385

Phenotype: decreased number of cells with 1C DNA content
A cell population phenotype in which a lower than normal number of cells contain 1C DNA content.
Identifier: FYPO:0005456
Synonyms: decreased amount of cells with 1C DNA content; decreased number of cells containing 1C DNA; reduced number of cells with 1C DNA content
Parent terms: is a cell population phenotype; is a abnormal phenotype
